GO term: D-aspartate oxidase activity
Species: Rattus norvegicus
Database: Gene Ontology annotations
Description: Catalysis of the reaction: D-aspartate + H2O + O2 = H2O2 + NH4+ + oxaloacetate.
Identifier: GO:0008445
Parent terms: is a D-amino-acid oxidase activity
Aspect: molecular function
Evidence codes: EXP inferred from experiment; IBA biological aspect of ancestor; IDA direct assay; IEA electronic annotation; ISO sequence orthology

Genes annotated directly (1):
- Ddo (D-aspartate oxidase): enables, IDA PMID:25747990; IDA PMID:29292239; EXP PMID:32376478; IEA; 2 more
